Organism: Mus musculus
Source: UniBind robust binding sites (part 1 of 9)
Method: ChIP-seq peaks with a well-placed motif match, within 1000 bases of a transcription start site; from most of the collection's experiments

Genes with a site, most supported first (23894):
Gm27252, A230028O05Rik, Slc10a6, Map3k6, Gm11827, ENSMUSG00000108371, ENSMUSG00000108807, Mt1, ENSMUSG00000113737, Lcn2, Gm15747, Cyp4f13, Gm42907, Sgk1, ENSMUSG00000117050, Phyhd1, Ifi35, Arhgef37, ENSMUSG00000086813, Tmem87b, Ndfip1, Gm44860, Gm37975, Orm1, E230029C05Rik,
Sbf2, Zfp410, Gm47484, 8430426J06Rik, Osbpl1a, Slc35a4, Apbb3, Ciart, ENSMUSG00000098674, Tmcc1, Egln2, Ip6k2, Per1, Mideas, Ergic1, Tbc1d14, Gm44127, Fam168a, Sult1a1, Mir7240, ENSMUSG00000112716, Deptor, Pla1a, Eva1c, ENSMUSG00000066170,
Zmynd8, Serpine1, Ifitm2, Gm45717, ENSMUSG00000090708, ENSMUSG00000114828, Cdkn1a, Bsdc1, Gm16556, Mir100hg, Gm37101, Gm18726, Tns2, Plin4, Synpo, A930018P22Rik, Zfp788, St3gal2, Dlat, Nfkbia, 9230116L04Rik, Srsf5, ENSMUSG00000112880, Mocs1, Gm20540,
Fam117b, Jmjd1c, ENSMUSG00000113399, Gm807, Fkbp5, Lbp, Gm14321, Gm38080, Scfd2, Gm44734, Rpl27, Klf15, Eif4ebp1, Prr15l, Cyb561, Aldh6a1, Gm36199, 2410080I02Rik, Slc33a1, Il6ra, Gm42809, Ttpa, Gm43020, Znrf1, A830008E24Rik,
Cyth1, Lin52, Ell2, Cdc37l1, S100a10, Atosb, Gne, Gpr146, ENSMUSG00000108185, Fam53b, ENSMUSG00000111462, ENSMUSG00000079671, Cradd, Smarcd2, Dpf2, Gm42067, Ptpa, Gm19439, Cxcl1, Met, Tead4, Gpat4, ENSMUSG00000103925, Gm16364, Gtf3c6,
ENSMUSG00000065870, Snord3a, Lims1, Gm26576, 2310039L15Rik, Rcan1, Slc29a1, Tbl1xr1, Tax1bp1, Gm43966, Bkgd, 1110002J07Rik, Atp8b3, Spred2, Ccl9, ENSMUSG00000095969, Stat3, Id2, ENSMUSG00000113587, Mia2, Mir7212, Marveld1, Gm13869, 1700060C20Rik, Txnip,
Ttc39aos1, Pafah2, 2210408F21Rik, Ikbkg, Mrpl30, Mitd1, Coq10b, ENSMUSG00000103030, 4930543I11Rik, ENSMUSG00000065944, Ifrd1, Gcnt2, ENSMUSG00000097139, Ggnbp1, Mapk14, Crem, Pkig, Glt28d2, Gm37240, Orm3, Clic4, Gm42797, Itpr2, Aox1, Atf6,
ENSMUSG00000099208, Pdxk, Gm19989, Gm36283, Doc2b, AA465934, Septin9, Atxn7l1, Gm7008, Mir1938, Fam107a, Med30, Gm36738, Maff, Lpp, Zfp13, ENSMUSG00000097714, Tcf4, ENSMUSG00000051133, Pdss1, ENSMUSG00000069136, Gm14011, ENSMUSG00000106508, Orm2, Tlr4,
Foxj3, Frg2f1, Capzb, Hip1, Mafk, Pex11a, Wdr93, Dhodh, Bcl9l, Gm47596, Setd2, Nos1ap, ENSMUSG00000053925, Tcn2, Mafg, Gm47431, Gm49490, Pmm1, Zfp740, Mrtfb, Zfp948, Gm15958, Insl6, Pld1, Acacb,
Fzd4, Tlcd3b, Hp, Dennd4a, Atosa, Cflar, Gm29358, Ccng1, ENSMUSG00000057913, Epb41l4aos, Gm23639, Fgf1, Gm13470, Tmem167b, Pla2g12a, Gm12610, Galnt11, D5Ertd579e, Myo1h, Rabgef1, Ica1, Gm37728, Gm15889, Rpl37a, Drc8,
Ank3, Tmcc3, Gm48882, Slc22a4, Omd, Hdac7, Gm5475, 4632428C04Rik, Tnk2, Cfap298, ENSMUSG00000116607, 4930524O05Rik, ENSMUSG00000109667, Slx4ip, ENSMUSG00000087382, Mrgbp, Ppdpf, Amy1, Haus6, Junos, Scp2, Gpr157, Gm26608, Gm42852, Adck2,
Isg20, Irf2, Usp38, ENSMUSG00000110498, Tsc22d3, Tspyl2, Gsta3, Zfand2b, ENSMUSG00000099959, Ppp1r12b, Sec16b, Gm37800, ENSMUSG00000085772, Wdr81, Ankrd40, ENSMUSG00000064663, Eci2, Ranbp9, Erap1, Arhgef3, 1700108F19Rik, Rrm2b, Zfat, Ripk4, Pcdhgc3,
Tnfaip8, Morrbid, S100a8, Fyb2, ENSMUSG00000085097, Park7, ENSMUSG00000086769, ENSMUSG00000101655, Gm45220, Glrx3, Ces1d, ENSMUSG00000100457, Gm16548, Fcrlb, 4933439K11Rik, Gm32250, BC025920, Mterf2, Gm36495, Rab15, Sorbs3, ENSMUSG00000115249, Gm8705, Zfp623, ENSMUSG00000115332,
Plec, Tomm22, Tedc2, Gm26885, Notch4, Got1, Tpd52, Pde4b, Nadk, Cdk5, ENSMUSG00000081282, ENSMUSG00000072573, Agfg2, ENSMUSG00000084974, Tmem147, Tmem147os, Gm44686, Arap1, Lig4, Abhd13, Ankle1, Rnaseh2a, Mir7687, Acp5, Dmxl2,
Mindy2, Il1r1, Cavin2, ENSMUSG00000088973, Dnm3, Gm47485, Gm34574, 1700031P21Rik, Acot1, Gdi2, Pik3r1, Ccdc166, Prkag1, Itpr3, Sik1, Sema6b, Gm49970, Cep120, Zfp91, Lpxn, Gm44505, Fam107b, Arl5b, Nsun6, Rabepk,
Wdr38, ENSMUSG00000085755, Mast2, Lck, Gm19619, ENSMUSG00000106913, Gm4876, Tmem140, Pparg, Smim10l1, 5330439B14Rik, Ap1g1, Mir5710, Eif2d, Camsap2, ENSMUSG00000097113, Cfh, Prdx6, Gm37184, ENSMUSG00000111368, Hal, Psme4, Gm12153, Tnfsf13, Myo18a,
Pipox, Rffl, Gm11736, Sphk1, Psma6, Serpina3m, B3galnt2, Oxsm, Slc7a7, ENSMUSG00000115715, Derl1, Gpt, Tmt1a, C730014E05Rik, ENSMUSG00000055972, Vps26c, Pkmyt1, Gm49773, Nrtn, Zfp35, Cd14, Ptprj, Spred1, Mfap1b, Skil,
Trim2, C9orf72, ENSMUSG00000084828, Ndc1, C1qc, Steap4, ENSMUSG00000105068, Cox18, Arpc3, N4bp2l2, Fam13a, 1600020E01Rik, Mtus1, Gm45253, Gm32171, Mapk6, Gm37329, Vwa3b, Mir6349, Ercc5, Slc16a14, Ugt1a6b, 1700067G17Rik, Gm48728, Adamts14,
Gm48148, Pan2, Dgka, Gck, Aftph, Abhd15, Gaa, Dus1l, ENSMUSG00000113776, Nek9, Serpina3n, ENSMUSG00000053499, Gm11343, ENSMUSG00000114554, Dph3, Gm16573, Tm9sf2, ENSMUSG00000085615, Plxnb2, Gm9968, ENSMUSG00000117575, Rcan2, Sipa1, Il15ra, ENSMUSG00000075020,
Bmf, Usp8, Gm43607, Acadm, Tdrd7, Gm12731, Acot11, Ccdc163, Mmachc, ENSMUSG00000087575, Gm10463, Rbm47, Mtf2, Baz1b, Tmem106b, Lrrc61, Scnn1a, Hpn, 2310008N11Rik, Gm45479, Acat1, Gm10642, 4933433G15Rik, Lars2, ENSMUSG00000088278,
Tpp2, Acadl, Ugt1a7c, Tnfsf18, Stx7, Agpat3, Slc25a3, ENSMUSG00000093168, ENSMUSG00000045877, Trim7, Pemt, ENSMUSG00000087120, Kcnab3, ENSMUSG00000105756, ENSMUSG00000098943, ENSMUSG00000105025, Lpo, Nr1d1, 4732490B19Rik, Foxk2, Serpina3h, Gm6093, Gm47916, ENSMUSG00000100022, Gm47734,
9330111N05Rik, Gm4211, Poc5, Gm49303, Lpar6, Dock9, Lifr, Mtdh, Oxr1, Gm4544, Mapk1, Tmem41a, Nrros, Cd47, Cblb, Btg3, Gm38477, 1810053B23Rik, Ralbp1, ENSMUSG00000117335, Ttc39c, Wdr36, Nedd4l, Pdcd4, Cacul1,
Frmd4a, A230108P19Rik, Gm13415, Cobll1, Gm14221, 1700113A16Rik, Lmna, Lrig2, Sec24d, Kyat3, Dnajb4, Ccdc107, Rmrp, Acnat2, Atp6v1g1, Pdik1l, Prkag2, Shroom3, Zkscan5, Gm42791, 5930430L01Rik, Calu, Atf7ip, Gm44140, Ppp1r12c,
Zfp444, Chaserr, Slco2b1, Xrra1, Mical2, Tmem219, Htra1, Gm45299, Tcim, Dlc1, Sorbs2, Nod2, BC049987, Bbs4, Abhd14b, Gm23034, ENSMUSG00000087340, Il18rap, Wdr12, Neu2, Ahctf1, Gm48563, Ddit4, Gm15122, Nfyb,
Txnrd1, Gm11967, Timd2, Ubb, Cltc, Rptor, Sipa1l1, Vrk1, Gm54771, ENSMUSG00000114525, ENSMUSG00000114638, Adamts6, Pde4d, Gpbp1, Homez, Rnf31, Psme2, Ywhaz, Gfus, Kctd17, Josd1, Slc49a4, 4933401D09Rik, Mcrip2, ENSMUSG00000089849,
Galm, Zfp36l2, Coro1b, Gm50346, A330032B11Rik, Xpnpep1, Tbc1d13, Gorasp2, Gm26558, Accs, Traf6, Hipk3, Kif16bos, Phf20, ENSMUSG00000105297, Gm30173, Spart, Ccnl1, Pear1, Gba1, A530020G20Rik, Alpk1, Ubxn2b, Ufl1, Zfp292,
Mir698, Phactr4, Tmem52, Gm43611, Rbks, Babam2, Stx18, Srd5a3, Gm42642, Rpia, Mgst1, Aebp2, Sbk3, Gm45510, Gm44632, Gramd1a, Ap3s2, ENSMUSG00000097699, Ctsc, Plekha7, Hsd3b7, Abraxas2, Zfp963, Slc38a7, Zfp1,
Pard3, Cfap300, Zbtb44, Gm48529, Naa80, Gm28095, Trip12, Fbxo36, Hdlbp, Abl2, Nhsl1, Sesn1, Rhobtb1, Gm47992, Mbd3, Dusp6, LOC118567817, Tmed4, Mat2b, Zkscan6, Ndel1, Myo1c, Abca6, H3f3b, ENSMUSG00000086929,
Smoc1, Ylpm1, Serpina3i, Serpina3k, Gm48703, Arl15, Gm5802, ENSMUSG00000114571, Cln5, Ebag9, Gm3454, Snx29, P3h2, Bdh1, ENSMUSG00000085705, Capn15, Rab11fip3, Ilrun, Pfdn6, Wdr46, Gm17080, Mpnd, Arhgap28, Svil, Gm34804,
Sorbs1, Fhip2a, B230217O12Rik, Gm37851, Mllt10, Arpc5l, Tnfaip6, Fkbp7, Ivd, Zfp106, Pigt, Arfgap1, Gm29137, Gm37305, Prcc, Pmvk, S100a3, Dph5, A930005H10Rik, 1700061I17Rik, Alg14, Hadh, Abca1, Ptpn3, Dnajc25,
ENSMUSG00000092345, Gm13074, ENSMUSG00000064798, ENSMUSG00000106221, Slc2a9, ENSMUSG00000097668, Ankrd17, Gtf2ird2, Gm15408, Rtkn, Gm15737, Shq1, Gm44013, Zfp784, Fxyd1, Ttll13, Gm44967, 9430038I01Rik, Prmt9, Nup93, Zcchc14, Nectin1, Slc37a4, Tcf12, Wdr82,
Acy1, Slc38a3, Mob4, Ngef, Septin2, Sept2, Tmem177, Dbi, 3110009E18Rik, Ptgs2os2, Prg4, Suco, Gm38118, Upb1, Sumo3, Gm38560, Yeats4, Gm48772, Rtn4, Slc47a1, Dph1, Itga3, Psmb3, Sphkos, Narf,
ENSMUSG00000096349, 9430078K24Rik, Acot3, ENSMUSG00000114800, Fgd3, Zfp759, Atg10, Mast4, Gm18945, Saysd1, Gm26660, Uqcc5, Ccser2, Txndc16, Gpr137c, Rnase4, Selenop, Retreg1, Dap, Azin1, Rbfox2, Xrcc6, Smdt1, Cyp2d10, ENSMUSG00000098722,
Slc38a4, Tmbim6, Cela1, Gm15835, Mir28a, D16Ertd472e, Dusp1, Cfb, Atp6v1g2, Nfkbil1, H2-D1, Ppp1r11, Klc4, Ticam1, Gm30117, ENSMUSG00000071036, ENSMUSG00000117486, Map3k8, 4833419F23Rik, Gm50096, Usp14, Epg5, Hnrnpul2, Ttc9c, Fra10ac1,
Cyp2c70, Lcor, Ablim1, Grk5, ENSMUSG00000108210, Baz2b, Acp2, ENSMUSG00000086206, ENSMUSG00000085976, Rad51, Slc28a2, Acss2, Mbnl1, Rnf115, Polr3c, Gm43233, Trmt13, Slc35a3, Coro2a, Mob3c, Macf1, ENSMUSG00000084807, Tmem243, Napepld, Srpk2,
2900005J15Rik, Fam216a, Gpn3, Gm38102, ENSMUSG00000104932, Zfp113, Micall2, Gm43397, ENSMUSG00000106692, Gm20619, Snx10, Nod1, Gabarapl1, ENSMUSG00000097675, Gm7457, Gm22792, Apoc2, Erf, Cyp2t4, 2610021A01Rik, Klf13, ENSMUSG00000085080, Gm15413, C230038L03Rik, Tmem41b,
Ccnd1, Kat6a, Gm45542, Kxd1, Mrpl34, Il15, Psmb10, Disc1, Gm31718, Med17, Zfp317, Gm10701, ENSMUSG00000111673, Esam, C920006O11Rik, ENSMUSG00000111666, Plscr4, Ubp1, Oxsr1, Tbc1d8, Gm31812, ENSMUSG00000094655, Capn10, Insig2, Fmo1,
Itpkb, ENSMUSG00000055676, Tmem63a, Gm37650, ENSMUSG00000037535, Cep57l1, Cirbp, Timm13, Krr1, Apof, Ehbp1, Sec24a, ENSMUSG00000049427, Shmt1, Mybbp1a, Ggnbp2, ENSMUSG00000099291, ENSMUSG00000104856, Taco1, ENSMUSG00000085255, Rpl38, Tmem94, Snord1a, Snord1b, Faap100,
Agmo, Arf6, ENSMUSG00000052673, Snw1, C230035I16Rik, Il6st, Gm47794, Lrmda, Rnase10, Slc39a14, Lmo7, Ghr, Ptger4, Gm20957, Prlr, Tars1, Myc, Siral2, ENSMUSG00000089680, ENSMUSG00000116237, Map3k13, Fetub, Itgb5, Gm49226, Lca5l,
Gm41517, Nherf2, Tekt4, Slc37a1, F630040K05Rik, Gnmt, Ndufv2, Rnf125, Dmxl1, Ovol1, Etl4, Pnpla7, Rxra, Fpgs, Pdcl, ENSMUSG00000085471, Gchfr, Sqor, Ap5s1, ENSMUSG00000109877, Ywhab, Gnas, Rab33b, Gm38160, Rnf13,
Sh3d19, Csde1, ENSMUSG00000084653, Ap1ar, Gm43653, Manba, Pnisr, Lurap1l, Gm12746, Ipp, Lao1, Pef1, Wasf2, ENSMUSG00000085002, Ddost, Dnajc16, Fbxo6, Gm43184, Klf3, Nup54, Tyw1, Radil, Hmgb1, Tmem168, Cald1,
Hdac11, C1ra, Dusp16, Pde6h, Gm30784, Ercc1, Mfge8, Abhd2, Lrrc51, Acsm5, Zfp668, Dhcr7, Insr, Cln8, Gm45412, Gm45255, Tma16, Elmod2, D8Ertd738e, Smpd3, Klhdc4, ENSMUSG00000077421, Gm45805, Casp12, Pdgfd,
Prkcsh, Odad3, ENSMUSG00000052143, Tmod3, Plscr2, Trak1, Gm37347, Kctd18, Mpp4, Abi2, Gpbar1, Ppip5k2, Tnfrsf11a, Clasp1, Steap3, Gm38140, Klhl20, Or10aa1, Psen2, Atf3, Gm47770, Enpp3, Gm47392, LOC100504180, Trappc10,
Gm30073, Thap2, Rab3ip, Cdk4, Gm11963, Ccm2, Gm24000, Pus10, Pex13, Rps27a, Clhc1, Vdac1, Mir5100, Ulk2, Proca1, ENSMUSG00000098641, ENSMUSG00000104896, ENSMUSG00000085972, Msi2, C030037D09Rik, Zpbp2, Stat5b, Arl4d, 4930417O22Rik, ENSMUSG00000099630,
Socs3, Pcyt2, Gm47391, Rock2, F730043M19Rik, ENSMUSG00000112412, 2700049A03Rik, Gm40474, Gtf2a1, Serpina3f, Slc25a29, Esyt2, Gm30239, H4c11, 1700011B04Rik, Ctla2b, Gm49392, Uqcrb, Ramacl, Gm47851, Depdc1b, ENSMUSG00000090358, Rpp14, Adk, Oxnad1,
Gm18811, Tpt1, Gm4285, Gtf2f2, Nipbl, Klf10, Dcstamp, Utp23, Eef1d, Card10, Sun2, Tef, Desi1, Gm49419, Gm49539, Mirlet7c-2, Selenoo, Gpd1, Cbx5, Cebpd, Slc7a4, Psmd2, Kng1, Eif4a2, Pcnp,
Mrpl39, Ifnar1, Setd4, Brwd1, Igsf5, Gm49948, Mx2, Mpc1, Zfp946, Rpl10a, Gm49889, Ccnd3, Mapre2, Prelid2, Impa2, B430212C06Rik, Cidea, Slc66a2, 4930592I03Rik, Chka, ENSMUSG00000024869, Nudt8, 4833408A19Rik, 2010003K11Rik, ENSMUSG00000117861,
Map4k2, Slc3a2, ENSMUSG00000086213, ENSMUSG00000114796, Add3, Fnbp4, Gm10801, Gm28183, Ciao1, Tmem127, Acoxl, Cst3, Rbm39, Sgk2, Gmeb2, ENSMUSG00000082786, Cp, Jade1, 4931440P22Rik, Bche, Slc50a1, Zbtb7b, Gstm1, Prpf38b, Prmt6,
Slc44a3, Abcd3, Sh3glb1, Lyn, Gm12503, Tomm5, ENSMUSG00000088892, Dmac1, Usp1, Leprot, Dynlt4, Mycbp, Tmem222, Camk2n1, Spsb1, H6pd, Errfi1, 1700045H11Rik, Cdk14, Insig1, Agbl5, Tbc1d1, Gm7467, Abraxas1, Gm43514,
Ccdc121rt3, Rnf10, Oas1c, Oas1b, Tmem116, Clip1, Rbak, Spdye4b, Slc7a1, Tmem209, Ssmem1, Atp6v0a4, Creb5, Thumpd3, Gm43868, Hnrnpf, Kdm5a, Gapdh, Clec12a, Gys2, Ndufa3, Epn1, Gm45409, Gmfg, Ech1,
Rpl18, ENSMUSG00000099853, Gm44815, Sema4b, Gm10160, Stard5, Ppme1, C2cd3, Qprt, Zfp646, Or13s1-ps1, Taldo1, Snapc2, Golga7, Gm45411, ENSMUSG00000109773, Ppp1r3b, Pde4c, Dhps, Gpt2, Gm45711, Cmtm1, Crispld2, Cdk10, Amotl1,
Gm47175, Trip4, Hyal2, Stt3b, Usp9x, Fate1, Mecp2, Gk, Ptp4a1, Inpp4a, Lipt1, Gm38070, Ppil3, Nif3l1, ENSMUSG00000099707, Cyp27a1, 9930111H07Rik, Ugt1a5, Rbbp5, 6030442K20Rik, Gm37368, Swt1, Trmt1l, Gm25336, Gm9530,
Gm5532, Rabgap1l, Nuf2, Ifi204, Kmo, D730003I15Rik, Rab32, Frk, ENSMUSG00000111377, Gm31763, Cep290, Tmtc3, ENSMUSG00000093762, Rap1b, Gm4478, Pym1, Hspa4, Drg2, Alkbh5, Aldh3a2, Serpinf2, Mir3971, Blmh, Slfn2, Pex12,
Med13, Amz2, Abca8b, Cd300lf, Unk, Slc7a15, Rdh14, Lpin1, Adam17, Gm49586, Heatr5a, Fbxo33, Arid4a, 3110056K07Rik, Timm9, Psen1, Gm6566, Rin3, Gm47188, Gm48079, Gpld1, Gm37872, Ubqln1, Gm48500, ENSMUSG00000076246,
Zfp935, Cast, ENSMUSG00000114125, Erbin, Hacl1, Btd, Gm49387, Gm49034, Ang, Mrpl52, Cdadc1, Ptk2b, Zc3h13, Rimoc1, Gm2093, Otulin, Vps13b, Ubr5, Ly6g2, ENSMUSG00000089396, Mroh1, C030006K11Rik, Gm26329, Gm16576, Ndufa6,
ENSMUSG00000116190, ENSMUSG00000090500, Nr4a1, Krt8, Cyp2ab1, Ehhadh, St6gal1, Gm31583, Cpn2, Zbtb20, Gbe1, ENSMUSG00000117289, ENSMUSG00000116644, Sod2, Riok2, Gm53028, Lnpep, Ip6k3, H2-K2, Vegfa, Tgif1, Ypel5, Mta3, ENSMUSG00000117573, Bin1,
Gnpda1, Fem1c, Napg, Mppe1, ENSMUSG00000117767, Pcx, Psat1, Plpp6, Spata6l, Wbp1l, Nt5c2, Phyh, ENSMUSG00000086430, Sptan1, Slc25a25, Mapkap1, Hspa5, Nr6a1, Itgav, Arfgap2, Phf21a, Ccdc9b, Dtwd1, Fam227b, Shld1,
ENSMUSG00000085709, Ahcy, Adnp, Pck1, Abhd18, Gm30074, Fga, Tmem131l, S100a13, S100a1, Gm16740, Gabpb2, Mcl1, A630076J17Rik, Rbm15, Rwdd3, Gar1, Clca3a1, Asph, ENSMUSG00000085027, ENSMUSG00000094959, ENSMUSG00000095871, Mir5123, Nfx1, Zcchc7,
Hsdl2, Kti12, Btbd19, Cited4, Rps6ka1, Paqr7, Gale, Mad2l2, A430005L14Rik, Slc5a6, Ctbp1, N4bp2, Ppat, Paics, Hopx, Rchy1, Thap6, Gm42602, Gm42601, Galnt9, Ncor2, Asl, Tmem248, Gtf2i, Atp6v1f,
Akr1b10, Nt5c3, ENSMUSG00000107440, Aup1, Htra2, Pcyox1, Rab43, Copg1, Zfand4, Gm17089, Fgfr1op2, Ints13, Tm7sf3, Amn1, Mir295, Mir294, Mir291b, Mir293, Myadm, Gm20715, Lipe, B3gnt8, Catsperg1, 1600014C10Rik, ENSMUSG00000108332,
Vrk3, Zfp473, Sphk2, Aen, ENSMUSG00000108387, Whamm, Hikeshi, Dgat2, Il18bp, Pagr1a, Pagr1b, Acadsb, Pgghg, Gm45416, Mob2, Pnpla6, Gm44784, 3930402G23Rik, Letm2, ENSMUSG00000043794, Cyp4v3, Galnt7, Yjefn3, Tssk6, Pgpep1,
Klf2, Gm30606, Gm15890, Mir7237, Piezo1, Dpep1, Gm15775, Tomm20, 4930517E14Rik, ENSMUSG00000111771, Tbcel, Gm24166, Mpzl2, A830035O19Rik, Bco2, Il18, Tmod2, Irak1bp1, Ppp2r3a, Col6a6, Uqcrc1, Ppp2r3d, Pqbp1, Timm17b, Mid1ip1,
Gm5383, Pdha1, Xkr9, Hspd1, Hspe1, Casp8, Map2, Cnppd1, Rab17, Dyrk3, Tmem9, 4930523C07Rik, ENSMUSG00000104111, Fmo2, Rrp15, ENSMUSG00000097784, ENSMUSG00000103867, Cr1l, Cnksr3, Cited2, Gm48483, Arhgap18, Wasf1, Cdc40, Ranbp2,
Eif4ebp2, A930033H14Rik, ENSMUSG00000095615, Apba3, Dohh, Uqcc6, Gm29684, Usp15, ENSMUSG00000099088, Gm4129, Ap1b1, Leap2, Uqcrq, Iba57, Gm45605, Psmb6, 5730455P16Rik, Spag9, Abcc3, Tbkbp1, Grb7, Retreg3, Tubg1, Ccdc47, Gm11714,
Gm25364, ENSMUSG00000085548, Mir6387, Pnpla8, Eapp, Fntb, Cipc, Gstz1, Slc25a47, Gm34667, ENSMUSG00000085603, Nqo2, Gm48629, ENSMUSG00000112983, ENSMUSG00000089211, Nup153, Rnf44, Rgs14, Ddx46, Slc25a48, Gm47918, Gm47603, Gm47585, Slc35d2, Gm5086,
ENSMUSG00000084541, Nr1d2, Atg14, ENSMUSG00000115571, Ndrg2, Rabggta, 2410022M11Rik, Ebpl, Wdfy2, Mir8098, Ephx2, Chrna2, Lgi3, Lcp1, Elf1, Tdrd3, ENSMUSG00000115366, Nadk2, Golph3, Ropn1l, Gm49208, ENSMUSG00000093387, ENSMUSG00000102028, 9030619P08Rik, Oplah,
Exosc4, Gm24056, Cyp2d22, ENSMUSG00000116041, Gm49513, Rapgef3, Pfkm, Bcdin3d, Larp4, Fignl2, Eif4b, Prr13, Litaf, Eif2b5, Eif4g1, Hcls1, Hgd, Gm15638, ENSMUSG00000116582, Il10rb, ENSMUSG00000098983, Mir802, 1600002D24Rik, Traf7, Snord60,
Rab26os, Cbs, Tbc1d5, Zfp119b, Plin3, Vapa, Gm19696, Ppm1b, 1110020A21Rik, Proc, ENSMUSG00000088804, Gm4221, Gm50143, Mims1, Atp9b, 1810055G02Rik, A930001C03Rik, Tut1, Btrc, Fbxw4, Slc68a1, Sh3pxd2a, Usp6nl, Pfkfb3, Arrdc1,
Kyat1, St6galnac6, Psmb7, Nmi, Tank, Wipf1, Gm13686, Arhgap1, Commd9, Caprin1, Eif2ak4, Knl1, Gm10762, ENSMUSG00000086637, Epb41l1, Hnf4aos, Wfdc3, Atp9a, Osbpl2, Anxa5, 1810062G17Rik, Mir7009, Gm29230, Setd7, Gm5641,
Serp1, Eif2a, 6430573P05Rik, Gm37584, Rorc, H2ac18, Gm20634, Lamtor5, Gm43746, H2az1, ENSMUSG00000105676, Gbp7, Rpf1, Ptgfr, Tyw3, 1810013D15Rik, Chchd7, Gm11844, Casp8ap2, Zdhhc21, Snapc3, Fggy, Gm12795, Plpp3, ENSMUSG00000095676,
Gmeb1, Slc9a1, Mir5122, ENSMUSG00000086850, Kdm1a, C1qb, Cd36, Selenoi, Gm43852, Nelfa, Sepsecs, ENSMUSG00000106978, Chic2, Aasdh, Utp3, Prkg2, ENSMUSG00000098711, Idua, Plod3, Znhit1, Mcm7, Ap4m1, Sun1, Get4, Pdap1,
Bud31, ENSMUSG00000108207, ENSMUSG00000107271, Gm20488, Pds5b, Smkr-ps, Zc3hc1, 1700065J11Rik, Tra2a, Abcg2, Tex261, Exoc6b, Pcbp1, Vmn1r40, Xpc, Lsm3, Gm45217, Ccdc174, Gm44712, Gm5112, Lpcat3, Parp11, H4c16, Gm43969, H2aj,
Arhgdib, Etfrf1, Dnai7, Zfp110, Gemin7, Smg9, Zfp607b, Psmd8, 1700020L13Rik, Rras, Gys1, Ruvbl2, Fan1, Mef2a, Gm16638, Clns1a, Rsf1os2, 1600010M07Rik, Rras2, Gprc5b, Cln3, Inpp5f, Ikzf5, Zranb1, Edrf1,
Mir210, Ufsp2, Cfap96, Sh2d4a, Ndufa13, ENSMUSG00000080058, Mri1, Gm45640, Setd6, Pdp2, Lcat, Txnl4b, Dhx38, Maf, Spata2l, Mtmr2, Chordc1, Dcps, H2ax, ENSMUSG00000105072, ENSMUSG00000095738, Bnip2, Gm47147, Nck1, Heph,
Hsf3, Sat1, Map7d2, Terf1, Lmbrd1, ENSMUSG00000085965, Gm37198, Idh1, Mrpl44, Cops7b, Gm38277, Gm28199, Cops9, Dusp28, Gin1, Ptpn4, Acmsd, Rassf5, Rab29, F730311O21Rik, Rnasel, Mr1, Vamp4, Prrc2c, ENSMUSG00000103383,
Mgst3, Pfdn2, Nit1, Crp, Opn3, Chml, Mtarc1, Rab3gap2, Gpatch2, Utp25, Hsd11b1, A330023F24Rik, Tnfaip3, Mfsd4b3-ps, Cdk19, Cd164, Ccdc138, P4ha1, Ddx50, Tfam, Ggt5, Med16, ENSMUSG00000095023, Dazap1, Tbk1,
Mbd6, Mars1, ENSMUSG00000086499, Rdh9, Rdh16, Rdh7, Rnf41, Limk2, Fam161a, ENSMUSG00000085665, ENSMUSG00000086725, Sptbn1, Ifi47, Guk1, Nt5m, Lrrc75a, Mmgt2, Trim16, Gas7, Polr2a, ENSMUSG00000084599, Ggt6, Cluh, Rilp, Crk,
Gm10392, Phf12, Tefm, Myo19, Pigw, Nme2, Nbr1, Tmem101, ENSMUSG00000106014, Ddx42, Snord104, Gm22711, ENSMUSG00000105884, Ubald2, Srsf2, Tmc6, Gm11773, Rab10, Dock4, Gm47096, Gm22973, Rpl21-ps3, Lrr1, Dhrs7, Sptb,
Pals1, Entpd5, Abcd4, Acyp1, D130020L05Rik, Ppp4r3a, Gtpbp4, ENSMUSG00000113440, H4c8, Gm11335, 4930447K03Rik, Fam50b, Gm47732, Pak1ip1, A730081D07Rik, Ddx41, ENSMUSG00000114633, ENSMUSG00000110477, Gm7712, Zfp429, Rfesd, Tmem161b, A230107N01Rik, AW495222, ENSMUSG00000091325,
ENSMUSG00000094706, Acox2, Gm2237, Sec24c, Ldb3, 4933425B07Rik, Gm49319, Ajuba, Pdlim2, Gm49417, Itm2b, Med4, Fbxo4, Card6, Nup155, C1qtnf3, Gm49312, ENSMUSG00000091412, Slc45a4, Pick1, Gm49486, Ddx17, Atf4, Aco2, Phf5a,
Snu13, Gm49421, Pacsin2, ENSMUSG00000100084, Pmm2, Tmem186, Marf1, Tra2b, Gm15743, ENSMUSG00000086324, Cox17, ENSMUSG00000095464, B4galt4, Plcxd2, Nfkbiz, ENSMUSG00000102101, Stx19, Pros1, Mir99ahg, Gm11146, Gm10791, Gm32624, Tiam2, Eci1, Rpl3l,
Msrb1, Luc7l, Gm30571, Zfp811, Gm26693, Adamts10, Bag6, Abcc10, Rab5a, Rpl36, C3, Gm17133, Myl12a, Wdr43, ENSMUSG00000117637, Strn, Gemin6, 2010106C02Rik, Foxn2, Fzd8, Aqp4, Mocos, Zfp608, Ptgr3, ENSMUSG00000089410,
ENSMUSG00000082848, Tcirg1, Sf3b2, Gm50203, Neat1, Prdx5, Atl3, Gm25855, ENSMUSG00000108414, Ganab, C730002L08Rik, Zng1, Pum3, Sgms1, Pten, Hoga1, Gm16541, Dnmbp, ENSMUSG00000114673, ENSMUSG00000092966, Itprip, Zdhhc6, Itih2, Paxx, C8g,
Fbxw5, Fcna, Gtf3c5, Set, Usp20, Abcb11, Pdk1, Atp5mc3, ENSMUSG00000082152, Psmc3, Gm13778, Zfp408, Dgkz, Alkbh3os1, ENSMUSG00000074981, Rpusd2, ENSMUSG00000105465, Dut, Zc3h6, Nol4l, Gm826, Znfx1, ENSMUSG00000080415, AY702102, Rbis,
Pde7a, ENSMUSG00000082766, Fgf2, Mfsd8, Gm2011, ENSMUSG00000106000, Commd2, ENSMUSG00000106553, Gm36973, Etfdh, 4930579G24Rik, Gm42476, Rab13, Ca14, ENSMUSG00000105610, Chd1l, ENSMUSG00000105245, Zfp697, Fndc7, Slc25a24, Gm19391, Snx7, Tlcd4, Usp53, Larp7,
Zgrf1, Gbp2, Lmo4, Rpl9-ps8, ENSMUSG00000085295, Dpy19l4, Rnf38, D630039A03Rik, Rps6, Pgm1, Oma1, Ptch2, Sfpq, Rcan3, Fblim1, Cenps, Acot7, Smim1, Gm42660, Preb, ENSMUSG00000101678, Gtf3c2, Prr14l, Sh3bp2, Lcorl,
Atp10d, Clock, 2010109A12Rik, Ccni, Hnrnpd, 2900026A02Rik, Fam222a, Gm14508, Vps33a, Kmt5a, Zfp11, Tbl2, Eif3b, ENSMUSG00000097287, Smim30, 1110019D14Rik, Gm23010, Mindy4, Ppm1k, E230016M11Rik, Serbp1, Mrpl35, Isy1, Tpra1, Arl6ip5,
Mitf, ENSMUSG00000107558, Rpl36-ps12, Gm43963, Wnt5b, Zfp384, Etv6, Crebl2, Pik3c2g, Ccdc91, ENSMUSG00000072660, Sinhcaf, Kat6b-ps2, Vasp, Phldb3, Zfp568, Capns1, 1810008I18Rik, Pcsk6, Gm44752, Mctp2, Arpin, Sec11a, Gm44861, Gm20476,
Pgap2, Eif3f, Gm44777, Ccp110, Lyrm1, Zfp768, Dhx32, Ptpre, Fadd, 4833411C07Rik, Ing1, Lamp1, Erlin2, Mak16, Gm45469, AI429214, F11, ENSMUSG00000110374, Trappc11, Gm45356, Zfp869, Mmp27, Vstm5, Ilf3, Prdm10,
Chek1, D630033O11Rik, Usp2, Cbl, Gm48853, Bud13, B930092H01Rik, Gm24526, Rab11a, Dpp8, Gm28731, Syncrip, Snhg5, Parp3, Clasp2, Ctnnb1, Pls3, Ogt, Pir, Mid1, Tcea1, Dst, ENSMUSG00000102202, ENSMUSG00000102650, Tsga10,
Gm26805, Gm29453, Sumo1, Fn1, Apol7d, Per2, Ndufa10, Mterf4, Gm28535, Dtymk, Serpinb5, Gm27184, Tmem185b, Ccnt2, 2900009J06Rik, Zranb3, R3hdm1, Ctse, Gm19136, Tor1aip2, Cenpl, Dars2, Dnm3os, Mir199a-2, Mettl13,
Hsd17b7, 3110045C21Rik, Ifi211, Cnih4, Angel2, Ppp2r5a, Rmnd1, Dcph1, Ginm1, Ppil4, Gm37299, Abracl, Zbtb24, Prdm1, Pbld1, Gm7594, ENSMUSG00000112433, 2310011J03Rik, Tcf3, Washc4, Polr3b, ENSMUSG00000097309, Ttc41, Arl1, Gm4925,
Slc17a8, Metap2, Gm18391, Gm19005, Tbc1d15, Mdm2, Irak3, Tmbim4, Agap2, ENSMUSG00000092593, Gm26347, ENSMUSG00000086839, Purb, Cep68, Slc1a4, Sertad2, Commd1, Commd1b, Cct4, Chac2, Tbc1d9b, Clk4, Msantd5l, Irf1, Rapgef6,
Gm12249, Flcn, ENSMUSG00000087249, Adprm, Gosr1, Nsrp1, Mir423, Vtn, Gm17235, Lgals9, Ddx52, Gm11437, ENSMUSG00000096205, Srsf1, Gm11508, Pctp, B230206L02Rik, Luc7l3, Arhgap23, Fbxl20, Pgap3, Psme3, Dhx8, G6pc3, Tmub2,
Wnt9b, Tlk2, Tanc2, Polg2, Gprc5c, Trim65, Mfsd11, Gm11734, Sgsh, Slc26a11, P4hb, Rab10os, Ttc32, Gm48227, Iah1, Gm18025, ENSMUSG00000114166, Brms1l, ENSMUSG00000089153, L3hypdh, Jkamp, Dhrs7l, Acot4, ENSMUSG00000113475, Fos,
Serpina11, Ppp2r5c, Gm26912, Gm48632, Tnfaip2, Crip2, Ighv1-58, Lgals8, A530046M15Rik, H3c7, H2bc4, H2ac6, H3c3, ENSMUSG00000106595, H2ac5-ps, Cmah, ENSMUSG00000084788, Exoc2, ENSMUSG00000056257, Tubb2a, Gm48707, Secisbp2, Zfp595, Slc12a7, Ssbp2,
Zbed3, Gm47533, Trappc13, Trim23, Shld3, Plk2, Gm15325, Gm37427, Ndufs4, Gm3727, ENSMUSG00000089785, Vdac2, Gm32307, Ankrd28, Esd, ENSMUSG00000115821, Tbc1d4, Fbxl3, Oxct1, Gm29742, Cct5, Atpsckmt, Rnf19a, Gm10384, Sntb1,
Has2os, Khdrbs3, ENSMUSG00000092494, ENSMUSG00000105167, Slc25a17, Naga, Cyb5r3, ENSMUSG00000093394, Gm16537, Soat2, Trap1, Dnaaf8, ENSMUSG00000076258, Rrn3, Nde1, Fgd4, ENSMUSG00000116936, Txnrd2, Klhl24, Rfc4, ENSMUSG00000116733, ENSMUSG00000116946, Zfp148, Wdr5b, Gm49701,
Runx1, Dop1b, Dyrk1a, Psmg1, Tmprss2, Gm49987, ENSMUSG00000116718, Gm50433, 1700022N22Rik, Pknox1, Atat1, Adgrf4, Fem1a, Gm49909, Xdh, ENSMUSG00000117414, ENSMUSG00000097413, Nrep, Hspa9, Gm41693, Sh3tc2, Lman1, ENSMUSG00000076229, ENSMUSG00000117754, Smad7,
Gm20544, Gm50416, Gstp1, Rin1, Gm25894, Fads2, Fen1, Gda, Mir101b, A930007I19Rik, Cyp2c54, Cutc, Cox15, Dclre1c, Hnmt, Ddx31, Gtf3c4, Zer1, Upp2, Cd302, Rbms1, Dync1i2, Clp1, Gm13872, Cat,
ENSMUSG00000099470, Bub1b, Duoxa1, Slc28a2b, Snrnp200, 1810024B03Rik, Zfp661, Prnp, Prn, Angpt4, Pdrg1, Wfdc6a, Arfgef2, Pex2, Fabp4, Gm43834, ENSMUSG00000102699, Mynn, Pik3ca, ENSMUSG00000103843, Tiparp, Mir15b, Mir16-2, Ppm1l, Gm16000,
ENSMUSG00000074513, Etv3, Sema4a, Ltap1, Gm53012, Rps27, ENSMUSG00000104135, Psmd4, Polr3gl, ENSMUSG00000104768, Wdr77, Atp5pb, Gm42890, Cd53, Ahcyl1, Extl2, Slc30a7, Gm43542, ENSMUSG00000104902, Gm43349, Cenpe, Cisd2, Gtf2b, Ctbs, Wwp1,
Aco1, Tzmp1, Dnai1, Il11ra1, ENSMUSG00000084144, Slc31a1, Dennd4c, Atg4c, Cyp4a32, Elovl1, Nfyc, Pabpc4, ENSMUSG00000082468, Crocc, ENSMUSG00000048406, ENSMUSG00000070572, Zbtb48, Cdk11b, Gm16023, Gm29254, Paxip1, Ost4, Atraid, Ppp1cb, Slc30a9,
Srp72, Cops4, ENSMUSG00000087786, Gm43302, Gbp6, Slc26a1, Crybb3, Fbxw8, Tbx3, Acad12, Gm42651, Aacs, Psph, Vkorc1l1, Nsun5, Fis1, Mepce, ENSMUSG00000075569, ENSMUSG00000106764, Gm43598, ENSMUSG00000097321, Gm29591, Aass, Lncpint, Slc35b4,
Akr1b7, Sval2, Ccdc126, Gm32591, Nat8f7, Anxa4, Sec61a1, Gm44430, Rbsn, Tatdn2, Depp1, Gm43863, Rad52, ENSMUSG00000097831, Phb2, Emg1, ENSMUSG00000105415, Slco1b2, Gm17216, Ube2s, Zscan18, Zscan22, Zfp324, ENSMUSG00000089636, Yif1b,
Gm26810, Wdr62, Garre1, Rps11, Plekha4, Ppp1r15a, Gm20684, Polg, ENSMUSG00000108599, Gm44995, Gm45185, Coa4, Relt, ENSMUSG00000110195, Lamtor1, Tomt, Thumpd1, Uqcrc2, Gm45112, Eef2k, Apobr, Aldoa, Mylpf, Tbc1d10b, Sephs2,
Srcap, Pstk, Echs1, Nadsyn1, Tpcn2, Map2k7, Gm45044, Mcf2l, Mrps31, Gm45453, Gins4, Gm30692, Got1l1, Rps12-ps24, Slc25a4, Acsl1, Cenpu, Zfp866, Lsm4, Colgalt1, Brme1, Cc2d1a, Nfix, Hook2, Lonp2,
Nlrc5, Slc7a6os, Prmt7, Ist1, Gm38379, Acsf3, Gm39271, Def8, ENSMUSG00000111061, Cep295, Ppan, Mrpl4, Ldlr, ENSMUSG00000097155, Herpud2, Gm29642, Gm25346, ENSMUSG00000097701, Tirap, Stt3a, Gm26787, Gramd1b, Ubash3b, Gm47204, Tmem25,
Gm48702, Ttc12, Alg9, Zc3h12c, Nrg4, Imp3, Mpi, Smad6, Parp16, Clpx, Spg21, Ciao2a, Aqp9, Leo1, Phip, Ctsh, Morf4l1, Zbtb38, Aste1, Nek11, Ppm1m, Dcaf1, Gpx1, Ndufaf3, ENSMUSG00000103103,
Cnot10, Gm47122, 1110059G10Rik, Kif15, Sacm1l, Fyco1, Cdk16, Pgk1, Acsl4, Adhfe1, Rab23, Arid5a, Gm18303, Slc40a1, Trak2, Xrcc5, Ankzf1, Atg9a, Ugt1a2, Cops8, Gm28536, Zcchc2, Gm7160, Serpinb8, Ccdc93,
Slc35f5, Dars1, Pigr, Sft2d2, Ildr2, Mpz, Sdhc, Tfb2m, Cnst, ENSMUSG00000102234, Adat2, Pex3, Vnn3, ENSMUSG00000038491, Smpd2, Ppil6, Rtn4ip1, Dnajb12, Psap, ENSMUSG00000112710, Vps26a, Gm15647, Mob3a, Izumo4, Ncln,
Hcfc2, ENSMUSG00000089451, Igf1, Ccdc38, Nav3, Llph, Gm35865, Gm36041, Slc16a7, Timeless, Esyt1, Pa2g4, Ikzf4, Suox, Zmat5, Uqcr10, Znrf3, Polm, ENSMUSG00000077524, ENSMUSG00000073145, Sec61g, Ahsa2, 1700030C12Rik, Gm47279, Ppp4r3b

Transcription factor: Nr3c1 (nuclear receptor subfamily 3, group C, member 1)
